Organism: Homo sapiens
Source: LncTarD

Positively regulated targets (3):
- p15: Gastric cancer, histone modification, cell cycle(-);cell proliferation(-);tumorigenesis(-); PMID 31665700
- H3P10 (H3 histone pseudogene 10): Gastric cancer, histone modification, cell cycle(-);cell proliferation(-);tumorigenesis(-); PMID 31665700
- CDKN1C (cyclin dependent kinase inhibitor 1C): Gastric cancer, histone modification, cell cycle(-);cell proliferation(-);tumorigenesis(-); PMID 31665700

Regulator (lncRNA or gene): ARHGAP27P1 (Rho GTPase activating protein 27 pseudogene 1)
